# rRNA modification

Organism: Schizosaccharomyces pombe
Source: Gene Ontology annotations
Aspect: biological process
Evidence codes: IBA biological aspect of ancestor; IEA electronic annotation

The covalent alteration of one or more nucleotides within an rRNA molecule to produce an rRNA molecule with a sequence that differs from that coded genetically.

Genes annotated directly (3):
- cdh1 (SSU rRNA dimethylase): involved in, IEA
- mrm1 (ribose methyltransferase): involved in, IBA
- nat10 (rRNA/tRNA cytidine N-acetyltransferase): involved in, IEA

Further genes annotated to more specific terms (22):
- bmt2 (rRNA (adenine) methyltransferase Bmt2)
- bmt5 (rRNA (uridine-N3-)-methyltransferase Bmt5)
- bud23 (S-adenosylmethionine-dependent methyltransferase)
- cbf5 (pseudouridylate synthase Cbf5)
- fib1 (fibrillarin)
- gar1 (H/ACA snoRNP pseudouridylase subunit Gar1)
- mra1 (18S rRNA pseudouridine methyltransferase Mra1)
- mrm2 (2' O-ribose methyltransferase Mrm2)
- mrm202 (2' O-ribose methyltransferase Mrm2-like protein)
- nhp2 (box H/ACA snoRNP complex subunit Nhp2)
- nop10 (snoRNP complex protein)
- nop2 (RNA methyltransferase Nop2)
- nop56 (U3 snoRNP protein Nop56)
- nop58 (U3 snoRNP protein Nop58)
- pus7 (pseudouridine synthase)
- pus9 (tRNA pseudouridylate synthase)
- rcm1 (rRNA methyltransferase)
- rrp8 (rRNA methyltransferase Rrp8)
- snu13 (U3 snoRNP-associated protein Snu13)
- spb1 (rRNA methyltransferase Spb1)
- SPOM_SPBC4.02C (rRNA methyltransferase)
- tsr3 (SSU-rRNA maturation protein Tsr3)

Identifier: GO:0000154
Parent terms: is a rRNA processing; is a RNA modification
Child terms with annotated genes: rRNA pseudouridine synthesis (7); rRNA methylation (17); rRNA acetylation (1)
